# transcription coactivator activity

Organism: Nakaseomyces glabratus CBS 138
Source: Gene Ontology annotations
Aspect: molecular function
Evidence codes: IEA electronic annotation; IMP mutant phenotype

A transcription coregulator activity that activates or increases the transcription of specific gene sets via binding to a DNA-binding transcription factor at a specific genomic locus, either on its own or as part of a complex. Coactivators often act by altering chromatin structure and modifications. For example, one class of transcription coactivators modifies chromatin structure through covalent modification of histones. A second class remodels the conformation of chromatin in an ATP-dependent fashion. A third class modulates interactions of DNA-bound DNA-binding transcription factors with other transcription coregulators. A fourth class of coactivator activity is the bridging of a DNA-binding transcription factor to the general (basal) transcription machinery. The Mediator complex, which bridges sequence-specific DNA binding transcription factors and RNA polymerase, is also a transcription coactivator.

Genes annotated directly (5):
- SPT7 (SAGA histone acetyltransferase complex subunit SPT7): enables, IMP PMID:39028831
- CAGL0F06039g: enables, IEA
- SNF2 (SWI/SNF catalytic subunit SNF2): enables, IMP PMID:39028831
- SUS1 (Sus1p): enables, IEA
- ADA3: enables, IMP PMID:39028831

Identifier: GO:0003713
Synonyms: transcription co-activator activity
Parent terms: is a transcription coregulator activity
